Paraventricular nucleus of the thalamus
Mus musculus, Enrichr library Allen Brain Atlas

Set type: genes expressed above or below the brain average in a brain structure
Resource: http://www.brain-map.org/

Up-regulated or higher (301):
Fign, Parp4, Tcf7l2, C9ORF117, Izumo3, Dnali1, Mcub, Rorb, Ndst1, Chst10, Thbs2, Pank2, Pdp1, Tm4sf1, Ntrk1, Snx33, Ptp4a3, Trpv4, Chrna3, Gsx1, Gdpd2, Patl2, Tmem212, Efhc1, Pmvk,
Kif9, Zfp423, Cit, Slc39a12, Npb, Ptpn3, Pakap, Axin2, Col12a1, Map3k6, Gpr4, Ntng1, Traip, Gjd4, Id4, Zfx, Klk14, Msgn1, Fhad1, Odf1, Pcdhgb7, Serpinb6a, Ctnnb1, Rassf9, C9ORF135,
Polk, Oprm1, Ramp3, Tmem176b, Nup210, Cntnap3, Drc11, Mmut, Musk, Fam20a, Inpp4b, Sptlc2, Dynlt4, C20ORF96, Cacna1g, Necab1, Fasn, Syt10, Vwa3a, Tox3, Il15ra, Prkcd, Jup, Shisal1, Rora,
Stx3, Rcn1, Gbx1, Cdhr4, Mc3r, Cyth2, Rsbn1l, Ddah1, Chrnb2, Pglyrp3, Gtf2ird1, C22ORF23, Fads1, Slc5a9, Lefty2, Shc1, Amigo2, Lrrc3b, Maoa, Or2ag1, Creg1, Rgs16, Saxo4, Magel2, Cnmd,
Ak7, Adgrd1, Fzd7, Snx29, Mrps28, Enkur, Cacng5, ACSM2A, Btnl9, Ptpn4, Lef1, Nid2, Tmem150c, Lamc3, Pik3cb, Flnb, C11ORF88, Fut7, Kremen1, Lypd6, Ripor2, Ilk, Ripk4, Adgra1, C17ORF75,
Tbk1, Slc29a1, Morn4, Adra2b, Il4ra, Man2b2, Rest, Kctd8, Rasl11a, Irx4, Plekha7, Dnai4, Atf5, Prkcq, Mon1b, Prkch, Gss, C17ORF80, Tspan4, Gabra4, Kif6, Idh2, Inmt, Rdh11, Dennd1b,
Zmym6, Gstk1, Insrr, Chrnb3, Insl6, Osbpl5, Pappa2, Cacng4, Gstm2, Kcna4, Mgat4a, Usp18, Gpc1, Fhod3, C9ORF142, C15ORF26, Foxj1, Galnt2, Prox1, Ascl1, Ppp1r3d, Oxr1, Hpse2, Fanci, Hrh3,
Sdc2, Hsd17b14, Tac2, Tox, Rgma, Slc7a11, Fam161a, Sh3d19, Ibsp, Lrrc55, Snx10, Mzf1, Npr1, Mthfr, Hjv, Lrrc23, Rab3c, Slitrk6, Nkd1, Kctd6, Agfg1, Lrrc36, Tmem236, Grin2d, Tbck,
Grm1, Nlrc5, Grid2ip, Rflnb, Igfbp5, Gbx2, Cfap65, Lrtm2, Vav2, Ubxn10, Kcnc2, Grm2, Necab2, Cenpi, L1cam, Ints8, Fah, Mvd, Spata18, Ctnnbip1, Odad2, Epgn, Hc, Gpr153, Atp11a,
Cbln4, Npy2r, C1ORF189, Zic1, Tln2, Clmn, Cnn2, Nxph1, Clybl, Igfbp7, Eml3, Dkk2, Retreg1, Sorbs3, Cntn4, Kcnj12, Tnnt1, C1ORF192, CLEC18B, Wfikkn2, C2ORF72, Chrna9, Rarres2, Timp3, Lrrc46,
Tm4sf20, Zmat4, Cd63, Odad1, Crb1, Zfp804a, Calb2, Cyld, Avpi1, Dpysl5, ZNF384, Ero1b, Amotl1, Dennd1a, S1pr3, Sntb1, Kitl, Adsl, Gpr151, Kcnmb1, Galr1, Ca9, Inpp5a, Srgap1, Arvcf,
Prelp, Gckr, Tekt1, Postn, Sox2, Zfhx3, Akr7a5, Piwil4, Maob, Dync1li1, Ppil6, Myo7a, Irag1, Tex101, Ints3, Rreb1, Epha1, Snx31, Krt71, Dynlrb2, Ccr10, St3gal4, Ano1, Cacnb2, Acsl3,
Plekhg1

Down-regulated or lower (300):
Abhd11, Adcy3, Adra1a, Adrb2, Agmat, Agtr1a, Ano7, Ano9, Anxa10, Ap4b1, Aplnr, Arpc2, Asgr1, Atp2a3, Atp8b3, Bach1, Bcl7b, Bmper, Bola3, C10ORF82, C15ORF52, C17ORF59, C19ORF40, C1ORF177, C1qbp,
C2ORF47, C8a, C8ORF33, C8ORF82, Camk2g, Ccdc12, Ccdc127, Ccdc33, Ccdc7a, Ccdc8, Cckar, Ccr1, Cd3e, Cenpw, Cep350, Chrac1, Chst15, Cidec, Clip4, Cmklr1, Cndp2, Col19a1, Col4a2, Coq5, Crhr1,
Cryba1, Csrnp1, Csrnp2, Ctsz, CXORF21, Cyth4, Cytl1, Dact2, Dcun1d3, Dedd2, Def6, Dele1, Dffa, Dhx34, Dmgdh, Dnajb14, Dnajb4, Dok4, Dpf2, Dpysl4, Dvl2, Edn3, Efna3, Egln2, Ehd2,
Ei24, Elmod1, Esrp2, Fabp4, Fam168b, Fam89b, Fam98a, Fanca, Fbxo2, Fsd1l, Fut1, Gad1, Galnt11, Gdf7, Ghsr, Glis2, Gnaz, Gnb5, Gpatch3, Gphn, Guca2b, Hapln1, Heatr5a, Hectd3, Hemk2,
Hes6, Hlcs, Hmox2, Hnf1b, Hoxc5, Hrh1, Hspa14, Htra1, Iapp, Igf2bp3, Ighmbp2, Igsf3, Insm2, Ints6l, Ints7, Ipmk, Jaml, Jrk, Junb, Katnal2, Kcnab3, Kcnc4, Kcns3, Kcnv2, KIAA0586,
KIAA1522, Kifc1, Klhl8, Klk4, Krt7, L2hgdh, Larp4b, Lefty1, Lgals4, LOC100505478, Lrrn4cl, Lsm4, Ltbp2, Lxn, Lysmd1, Lysmd2, Mab21l2, Mapre1, Mc1r, Mcm5, Mdga2, Mfsd6l, Micu1, Mlec, Mppe1,
Mrpl12, Mrps12, Mrps35, Ms4a5, Msrb2, Mst1r, Mtf1, Mtfr1, Mthfd2, Mylpf, Mypn, Naa10, Ndufa8, Nfkbiz, Nmrk1, Nol8, Npas3, Nptx1, Nr4a2, Nrap, Nrk, Nudt9, Numa1, Olfml2b, Or4b1,
Or51f2, Osbpl6, Pdk3, Pef1, Pfkfb3, Phospho1, Phtf1, Pkig, Plcz1, Plk1, Pnkd, Rbp7, Pomt1, Pphln1, Ppp1r7, Prelid3a, Rax, Psmd10, Ptgir, Pxk, Pxn, Pycr3, Rara, Rasgef1c, Rbm38,
Rcan1, Rfk, Rnf157, Rnf170, Rnf40, Rnf5, Romo1, Rorc, Rps13, Rundc1, S1pr1, Saa1, Samd15, Samd4, Scamp2, Scamp3, Sftpd, Sgsh, Shkbp1, Shroom2, Siglece, Sigmar1, Sirt6, Skic3, Slc16a14,
Slc19a2, Slc22a5, Slc27a2, Slc28a2, Slc32a1, Slc35b2, Slc35h1, Slc45a3, Slc6a15, Slc7a14, Slc9a5, Slc9a8, Slco2b1, Smarcc1, Snrpb2, Soat2, Socs5, Spata19, Spata21, Spns2, Ssbp2, Sstr3, Stn1, Sv2c, Svip,
Syap1, Sytl5, Taok3, Tead2, Tfap4, Tfec, Tgm5, Thsd4, Timm50, Tk2, Tle6, Tmc5, Tmeff1, Tmem134, Tmem135, Tmem140, Tmem178, Tmem218, Tmem65, Tnfaip3, Tnfaip8l2, Tnfrsf12a, Tnnt3, Trib2, Trim54,
Trnau1ap, Ttc22, Ttl, Txnl4a, Tyw3, Ubash3b, Ube2e2, Ube2v1, Ubxn8, Ugp2, Unc5a, Ush1c, Vdr, Washc1, Wdr18, Wdr70, Wnt1, Xk, Yipf7, Yju2b, Ypel5, Zc3hc1, Zfat, Zfp24, Zik1
